Myeloid Cell Brain Human
Homo sapiens, Enrichr library CellMarker 2024

Set type: marker genes of a cell type
Resource: http://bio-bigdata.hrbmu.edu.cn/CellMarker/

Genes (24):
- C1QB (complement C1q B chain)
- PTPRC (protein tyrosine phosphatase receptor type C)
- APOC1 (apolipoprotein C1)
- IDO1 (indoleamine 2,3-dioxygenase 1)
- CCL13 (C-C motif chemokine ligand 13)
- CD68 (CD68 molecule)
- CD33 (CD33 molecule)
- FCER1G (Fc epsilon receptor Ig)
- TYROBP (transmembrane immune signaling adaptor TYROBP)
- C1QA (complement C1q A chain)
- TREM2 (triggering receptor expressed on myeloid cells 2)
- C1QC (complement C1q C chain)
- GPNMB (glycoprotein nmb)
- CCR2 (C-C motif chemokine receptor 2)
- CD74 (CD74 molecule)
- TMEM119 (transmembrane protein 119)
- CX3CR1 (C-X3-C motif chemokine receptor 1)
- ITGAM (integrin subunit alpha M)
- CD163 (CD163 molecule)
- MRC1 (mannose receptor C-type 1)
- CD14 (CD14 molecule)
- CXCR2 (C-X-C motif chemokine receptor 2)
- SPP1 (secreted phosphoprotein 1)
- HLA-DRA (major histocompatibility complex, class II, DR alpha)
